# DYPHYLLINE

Organism: Homo sapiens
Source: Probes & Drugs

Targets (8):
- ADORA1 (adenosine A1 receptor): antagonist
- ADORA2A (adenosine A2a receptor): antagonist
- AMPC: biochemical pActivity 4.0
- NT5E (5'-nucleotidase ecto): inhibitor
- PDE4A (phosphodiesterase 4A): inhibitor; drug target
- PDE4B (phosphodiesterase 4B): inhibitor; drug target
- PDE4C (phosphodiesterase 4C): inhibitor; drug target
- PDE4D (phosphodiesterase 4D): inhibitor; drug target
